Organism: Homo sapiens
Source: Enrichr library DisGeNET
Set type: genes associated with a disease
Resource: https://www.disgenet.org

Genes (111):
ABAT, ABCC8, ACOX1, ACTA1, AHDC1, ALG11, AP4B1, AP4E1, AP4M1, ARID1B, ARX, BIN1, BRAF, CAMTA1, CCDC174, CHKB, CHRNA1, CHRNB1, CHRND, CHRNE, CHST14, CLPB, CNTN1, COL6A1, COL6A2,
COL6A3, COQ4, CPT2, DLAT, DST, EARS2, EEF1A2, EGR2, ERCC6L2, FGFR1, FKRP, FLNA, FOXG1, GATAD2B, GLYCTK, GNPTAB, H1-4, HADH, HERC2, HNF1A, HNF4A, HSD17B4, IER3IP1, IFIH1, ITGA7,
KANSL1, KAT6A, LETM1, LYRM4, MAG, MAGEL2, MECP2, MED12, MEGF10, MPZ, MRPS16, MTM1, MUSK, MYH7, NADK2, NEB, NEXMIF, NONO, NSD1, OCRL, PCLO, PDHX, PDSS2, PEX1, PEX10,
PEX16, PEX2, PEX26, PEX6, PGAP1, PLOD1, POMK, PRPS1, PURA, RAPSN, RRM2B, RYR1, SDHA, SDHAF1, SDHD, SELENON, SH2B1, SHANK3, SLC12A6, SLC16A2, SLC25A22, SLC6A8, SOX10, SUMF1, TAF6,
TBR1, TMEM70, TPM2, TPM3, TSFM, TUBA8, TUFM, UPB1, UQCC2, VPS13B, VPS53

Set: Neonatal Hypotonia
